microRNA set: ABCA8
Species: Homo sapiens
Database: miEAA, miRTarBase mature

microRNAs (2):
hsa-miR-335-5p, hsa-miR-192-5p
